Disease: RENI syndrome
Species: Xenopus tropicalis
Database: Alliance of Genome Resources disease annotations
Description: A familial nephrotic syndrome that has material basis in autosomal recessive inheritance of homozygous or compound heterozygous mutation in the sphingosine-1-phosphate lyase 1 (SGPL1) gene on chromosome 10q21.
Identifier: DOID:0080265
Synonyms: nephrotic syndrome 14; nephrotic syndrome type 14; NPHS14; sphingosine phosphate lyase insufficiency syndrome; SPLIS
Parent terms: is a autosomal recessive disease; is a familial nephrotic syndrome
Evidence codes: IEA electronic annotation

Associated genes (1):
- sgpl1 (sphingosine-1-phosphate lyase 1): implicated via orthology, IEA based on SGPL1 (Hsa)
